establishment of melanosome localization (GO:0032401)
Homo sapiens, miEAA, GO Annotations indirect mature

microRNAs (31):
- hsa-miR-1910-3p
- hsa-miR-1972
- hsa-miR-198
- hsa-miR-218-5p
- hsa-miR-2682-5p
- hsa-miR-296-3p
- hsa-miR-3183
- hsa-miR-34b-5p
- hsa-miR-365a-5p
- hsa-miR-365b-5p
- hsa-miR-3667-3p
- hsa-miR-449c-5p
- hsa-miR-4652-5p
- hsa-miR-4706
- hsa-miR-4717-5p
- hsa-miR-4723-3p
- hsa-miR-4749-5p
- hsa-miR-5003-3p
- hsa-miR-500a-5p
- hsa-miR-6511a-5p
- hsa-miR-6734-3p
- hsa-miR-6769b-3p
- hsa-miR-6780a-3p
- hsa-miR-6808-5p
- hsa-miR-6817-3p
- hsa-miR-6868-3p
- hsa-miR-6881-3p
- hsa-miR-6893-5p
- hsa-miR-7111-3p
- hsa-miR-744-5p
- hsa-miR-940
